# protein adenylylhydrolase activity

Organism: Canis lupus familiaris
Source: Gene Ontology annotations
Aspect: molecular function
Evidence codes: IEA electronic annotation

Catalysis of the reaction: adenylyl-protein+ H2O = adenylate + protein; mediates the removal of an adenylyl (adenosine 5'-monophosphate; AMP group) from specific residues of target proteins.

Genes annotated directly (1):
- FICD (FIC domain protein adenylyltransferase): enables, IEA

Identifier: GO:0044603
Synonyms: protein deAMPylase activity; protein deAMPylation activity
Parent terms: is a phosphoric diester hydrolase activity; is a catalytic activity, acting on a protein
